Organism: Sus scrofa
Source: Gene Ontology annotations
Aspect: molecular function
Evidence codes: IBA biological aspect of ancestor; IEA electronic annotation

Genes annotated directly (1):
- NAGS (N-acetylglutamate synthase): enables, IBA; IEA

GO term: L-glutamate N-acetyltransferase activity, acting on acetyl-CoA as donor
Catalysis of the reaction: L-glutamate + acetyl-CoA = N-acetyl-L-glutamate + CoA + H+.
Identifier: GO:0004042
Synonyms: acetyl-CoA:L-glutamate N-acetyltransferase activity
Parent terms: is a L-amino-acid N-acetyltransferase activity
